Organism: Homo sapiens
Source: Enrichr library Jensen TISSUES (part 2 of 2)
Set type: genes or proteins expressed in a tissue or cell type
Resource: http://tissues.jensenlab.org/

Genes, continued:
NAF1, NAGK, NAP1L1, NAP1L4, NAPG, NAPRT, NARS1, NASP, NAT10, NAV1, NAV2, NBAS, NBEAL2, NBN, NBR1, NCAPD2, NCAPD3, NCAPG, NCAPG2, NCAPH, NCAPH2, NCBP1, NCBP2, NCBP3, NCK1,
NCKAP5L, NCKIPSD, NCOA1, NCOA2, NCOA3, NCOA4, NCOA5, NCOA6, NCOA7, NCOR1, NCOR2, NDC1, NDC80, NDE1, NDEL1, NDRG1, NDRG2, NDRG3, NDUFB10, NDUFB4, NDUFB9, NDUFV3, NECAP2, NECTIN2, NEDD1,
NEDD4, NEDD4L, NEGR1, NEIL2, NEIL3, NEK1, NEK11, NEK2, NEK4, NEK9, NELFA, NELFB, NELFE, NEMF, NEMP1, NEO1, NES, NET1, NEU3, NEURL4, NEXN, NF1, NF2, NFASC, NFAT5,
NFATC2, NFATC2IP, NFATC3, NFATC4, NFE2L2, NFIA, NFIB, NFIC, NFIL3, NFKB1, NFKB2, NFKBIB, NFKBIE, NFKBIL1, NFRKB, NFX1, NFXL1, NFYA, NGDN, NGRN, NHERF1, NHERF2, NHP2, NHS, NIBAN1,
NIBAN2, NIFK, NIN, NIP7, NIPBL, NKAP, NKRF, NKTR, NLE1, NLN, NMD3, NME1, NMI, NMT1, NOAZFP, NOB1, NOC2L, NOC3L, NOC4L, NOL10, NOL11, NOL3, NOL4L, NOL6, NOL7,
NOL8, NOL9, NOLC1, NOM1, NONO, NOP14, NOP16, NOP2, NOP53, NOP56, NOP58, NOS1AP, NOSIP, NOTCH1, NOTCH2, NPAT, NPDC1, NPHP4, NPM1, NPM3, NPR1, NQO1, NR2C1, NR2C2, NR2F6,
NR3C1, NR4A1, NR4A2, NRBF2, NRBP1, NRDC, NSA2, NSD1, NSD2, NSD3, NSDHL, NSFL1C, NSL1, NSMCE1, NSMCE2, NSMCE3, NSRP1, NSUN2, NSUN4, NT5C, NT5C2, NTHL1, NUCB2, NUCKS1, NUCLEOLIN,
NUDC, NUDCD1, NUDCD3, NUDT5, NUDT9, NUF2, NUFIP1, NUFIP2, NUMA1, NUMB, NUMBL, NUP107, NUP133, NUP153, NUP155, NUP160, NUP188, NUP205, NUP210, NUP214, NUP35, NUP42, NUP50, NUP58, NUP62,
NUP85, NUP88, NUP93, NUP98, NUSAP1, NVL, NXF1, NYAP2, OAS3, OBI1, OBSL1, OCIAD1, OFD1, OGA, OGFR, OGT, OIP5, OPHN1, OPTN, ORAI1, ORC1, ORC2, ORC3, ORC4, ORC6,
OSBP, OSBP2, OSBPL10, OSBPL11, OSBPL1A, OSBPL3, OSBPL5, OSBPL6, OSBPL8, OSBPL9, OSER1, OSMR, OSTF1, OSTM1, OTOP3, OTUB1, OTUB2, OTUD3, OTUD4, OTUD5, OTUD7B, OXA1L, OXCT1, OXR1, OXSR1,
PA2G4, PABPC1, PABPC4, PABPN1, PACC1, PACS1, PACSIN2, PACSIN3, PAF1, PAFAH1B1, PAFAH1B2, PAGE1, PAICS, PAK1, PAK1IP1, PAK2, PAK4, PALB2, PALLD, PALM, PALMD, PALS1, PAM, PAN2, PAN3,
PANK2, PANK4, PAPOLA, PAPOLG, PARD3, PARD3B, PARD6A, PARG, PARK7, PARN, PARP1, PARP10, PARP12, PARP14, PARP4, PARVA, PARVB, PASK, PATJ, PATL1, PATZ1, PAWR, PAX6, PAXBP1, PAXIP1,
PAXX, PBDC1, PBK, PBRM1, PBX1, PBX2, PBXIP1, PCBP1, PCBP2, PCDH1, PCDH7, PCF11, PCGF1, PCGF2, PCGF6, PCID2, PCIF1, PCM1, PCNP, PCNT, PCNX1, PCNX3, PCSK9, PCYT1A, PDAP1,
PDCD11, PDCD4, PDCD5, PDCD6IP, PDCL, PDCL3, PDE10A, PDE12, PDE3A, PDE3B, PDE4A, PDE4D, PDE4DIP, PDE8A, PDE8B, PDHA1, PDIA6, PDLIM1, PDLIM5, PDLIM7, PDS5A, PDS5B, PDXDC1, PDXK, PDZD8,
PEA15, PEAK1, PEBP1, PEG10, PELI3, PELO, PELP1, PER1, PES1, PEX1, PEX14, PEX16, PEX19, PFAS, PFDN4, PFKFB2, PFKFB3, PFKL, PFKM, PFKP, PGAM1, PGBD1, PGBD5, PGK1, PGM1,
PGM2, PGM2L1, PGM3, PGRMC1, PGRMC2, PHACTR2, PHACTR4, PHAX, PHB2, PHC2, PHC3, PHF1, PHF10, PHF12, PHF14, PHF19, PHF2, PHF20, PHF21A, PHF23, PHF24, PHF3, PHF6, PHF8, PHGDH,
PHIP, PHKA1, PHKA2, PHKB, PHLDA2, PHLDB1, PHLDB2, PHLPP1, PHRF1, PI4K2A, PI4KA, PI4KB, PIAS1, PIAS2, PICALM, PIEZO1, PIF1, PIGA, PIGB, PIGH, PIK3C2A, PIK3C2B, PIK3C3, PIK3R2, PIK3R4,
PIKFYVE, PIMREG, PIN1, PINX1, PIP4K2A, PIP4K2B, PIP4K2C, PIP4P1, PIP5K1A, PIR, PITPNC1, PITPNM1, PITPNM2, PITPNM3, PITX1, PJA1, PJA2, PKM, PKMYT1, PKN1, PKN2, PKN3, PKP2, PKP3, PKP4,
PLA2G3, PLA2G4A, PLAA, PLAUR, PLCB3, PLCD3, PLCG1, PLCL2, PLD1, PLD2, PLEC, PLEK2, PLEKHA1, PLEKHA2, PLEKHA3, PLEKHA5, PLEKHA7, PLEKHF2, PLEKHG1, PLEKHG2, PLEKHG3, PLEKHG4, PLEKHH3, PLEKHM1, PLEKHM2,
PLEKHN1, PLIN3, PLK1, PLK4, PLLP, PLPBP, PLPP3, PLRG1, PLS3, PLTP, PLXNA2, PML, PMS2, PNISR, PNKD, PNKP, PNN, PNPLA2, PNPLA6, PNPO, PNPT1, POC1B, POC5, PODXL, PODXL2,
POGLUT2, POGZ, POLA1, POLA2, POLD1, POLD2, POLD3, POLDIP3, POLE, POLE2, POLE3, POLE4, POLG2, POLH, POLK, POLM, POLR1A, POLR1D, POLR1E, POLR1F, POLR1G, POLR2A, POLR2C, POLR2D, POLR2F,
POLR2H, POLR2J2, POLR2J3, POLR3C, POLR3D, POLR3E, POLR3G, POM121, POM121C, POMT2, POP1, POP5, POR, POU2F1, PPA1, PPA2, PPAN, PPARG, PPARGC1B, PPDPF, PPFIA1, PPFIA3, PPFIBP1, PPFIBP2, PPHLN1,
PPIA, PPID, PPIE, PPIG, PPIL1, PPIL4, PPIP5K1, PPIP5K2, PPL, PPM1F, PPM1G, PPM1H, PPM1J, PPME1, PPP1CA, PPP1CB, PPP1CC, PPP1R10, PPP1R11, PPP1R12A, PPP1R12B, PPP1R12C, PPP1R13B, PPP1R13L, PPP1R14B,
PPP1R15B, PPP1R16A, PPP1R18, PPP1R2, PPP1R26, PPP1R35, PPP1R37, PPP1R3D, PPP1R7, PPP1R8, PPP1R9A, PPP2R3B, PPP2R5A, PPP2R5D, PPP2R5E, PPP4R2, PPP4R3A, PPP4R3B, PPP6R1, PPP6R2, PPP6R3, PPRC1, PQBP1, PRAG1, PRC1,
PRCC, PRDM10, PRDM11, PRDM2, PRDX6, PREX1, PRICKLE3, PRIMPOL, PRKAA1, PRKAA2, PRKAB1, PRKAB2, PRKACA, PRKAG1, PRKAG2, PRKAR1A, PRKAR1B, PRKAR2A, PRKCA, PRKCD, PRKCE, PRKCG, PRKCI, PRKCQ, PRKCZ,
PRKD2, PRKD3, PRKDC, PRKRA, PRKRIP1, PRMT1, PRMT2IP, PRMT3, PRMT6, PRP4K, PRPF18, PRPF19, PRPF3, PRPF31, PRPF38A, PRPF38B, PRPF40A, PRPF40B, PRPF6, PRPF8, PRPS2, PRPSAP1, PRPSAP2, PRR11, PRRC1,
PRRC2A, PRRC2B, PRRC2C, PRRG1, PRSS21, PRUNE2, PSAT1, PSD3, PSEN1, PSEN2, PSIP1, PSMA2, PSMA3, PSMA4, PSMA5, PSMA6, PSMB1, PSMB2, PSMB5, PSMB7, PSMB8, PSMC3, PSMC4, PSMC6, PSMD1,
PSMD11, PSMD14, PSMD2, PSMD4, PSMD8, PSME2, PSME3, PSME4, PSMF1, PSMG1, PSPC1, PSRC1, PTAFR, PTBP1, PTBP2, PTBP3, PTDSS1, PTDSS2, PTGES2, PTGES3, PTGES3L-AARSD1, PTK2, PTK2B, PTK6, PTMA,
PTMS, PTPDC1, PTPN1, PTPN11, PTPN12, PTPN13, PTPN14, PTPN2, PTPN23, PTPN3, PTPN6, PTPN9, PTPRA, PTPRJ, PTPRM, PTPRU, PTRH2, PTS, PUF60, PUM1, PUM2, PUM3, PURA, PURB, PUS1,
PUS3, PUS7L, PWP1, PWP2, PWWP2B, PXN, PYCR1, PYCR2, PYGO2, PYM1, QARS, QRICH1, QSOX2, QTRT1, R3HCC1, R3HDM1, R3HDM2, RAB11A, RAB11FIP1, RAB11FIP2, RAB11FIP5, RAB12, RAB13, RAB14, RAB23,
RAB29, RAB30, RAB31, RAB32, RAB34, RAB3GAP1, RAB3GAP2, RAB3IL1, RAB3IP, RAB43, RAB4A, RAB5A, RAB6A, RAB7A, RAB8A, RAB9A, RABEP1, RABEP2, RABEPK, RABGAP1, RABGAP1L, RABGEF1, RABGGTB, RAC1, RACGAP1,
RACK1, RAD1, RAD17, RAD18, RAD21, RAD23A, RAD23B, RAD50, RAD51AP1, RAD52, RAD54B, RAD54L2, RAD9A, RAE1, RAF1, RAI1, RAI14, RALBP1, RALGAPA1, RALGAPA2, RALGAPB, RALGPS2, RALY, RAMAC, RAN,
RANBP1, RANBP10, RANBP17, RANBP2, RANBP3, RANBP9, RANGAP1, RAP1GAP, RAP1GAP2, RAPGEF1, RAPGEF2, RAPH1, RASA3, RASAL2, RASSF5, RASSF8, RAVER1, RAVER2, RB1, RB1CC1, RBBP4, RBBP5, RBBP6, RBBP7, RBBP8,
RBCK1, RBL1, RBL2, RBM10, RBM12, RBM12B, RBM14, RBM14-RBM4, RBM15, RBM15B, RBM17, RBM19, RBM22, RBM23, RBM25, RBM26, RBM27, RBM28, RBM3, RBM33, RBM34, RBM39, RBM4, RBM41, RBM42,
RBM4B, RBM5, RBM6, RBM7, RBM8A, RBMS1, RBMS2, RBMX, RBMX2, RBMXL1, RBPMS, RBSN, RBX1, RC3H1, RC3H2, RCC1, RCC2, RCHY1, RCN1, RCOR1, RCOR3, RDH14, RECQL, RECQL5, REEP1,
REEP3, REEP4, REEP5, RELB, RELL1, REPIN1, REPS1, RER1, RERE, REST, RETREG2, RETREG3, REV3L, REXO1, REXO4, RFC1, RFC3, RFC4, RFWD3, RFX1, RFX5, RFX7, RGL2, RGL3, RGPD5,
RGPD6, RGPD8, RGS19, RGS3, RHBDF1, RHBDF2, RHOD, RHOV, RIC1, RIC8A, RICTOR, RIF1, RILP, RILPL1, RIMS1, RIN1, RING1, RIOK1, RIOK2, RIOK3, RIOX2, RIPK1, RIPK2, RIPK3, RIPOR1,
RLF, RLIM, RMDN3, RMI1, RMI2, RMP64, RNASEH2A, RNASEH2C, RNF10, RNF11, RNF113A, RNF126, RNF138, RNF139, RNF14, RNF168, RNF169, RNF181, RNF19A, RNF20, RNF213, RNF214, RNF216, RNF220, RNF25,
RNF31, RNF34, RNF4, RNF5, RNF8, RNH1, RNPC3, RNPEP, RNPS1, RO60, ROBO1, ROCK1, ROCK2, ROR2, RP2, RPA1, RPA2, RPAP1, RPAP2, RPAP3, RPF1, RPF2, RPGR, RPL11, RPL12,
RPL13, RPL13A, RPL14, RPL15, RPL17, RPL18, RPL18A, RPL19, RPL22, RPL22L1, RPL23, RPL23A, RPL24, RPL26, RPL27A, RPL28, RPL29, RPL3, RPL30, RPL31, RPL34, RPL36AL, RPL37, RPL4, RPL5,
RPL6, RPL7, RPLP0, RPLP2, RPP25, RPP30, RPP38, RPRD1A, RPRD1B, RPRD2, RPS12, RPS13, RPS14, RPS17, RPS19, RPS2, RPS20, RPS24, RPS27, RPS29, RPS3, RPS3A, RPS5, RPS6, RPS6KA1,
RPS6KA2, RPS6KA3, RPS6KA4, RPS6KA5, RPS6KB1, RPS6KB2, RPS6KC1, RPS7, RPS8, RPS9, RPSA, RPTOR, RPUSD2, RRAGB, RRAGC, RRAS2, RRBP1, RREB1, RRM1, RRM2, RRN3, RRP1, RRP12, RRP15, RRP1B,
RRP36, RRP7A, RRP8, RRP9, RRS1, RSBN1, RSBN1L, RSF1, RSL1D1, RSL24D1, RSRC2, RTCB, RTF1, RTF2, RTKN, RTN3, RTN4, RTTN, RUBCN, RUFY2, RUNDC1, RUNX1, RUNX2, RUNX3, RUSC2,
RUVBL2, RXRA, RXYLT1, RYBP, RYR3, S100A11, S100A16, S100A6, S100A9, S1PR3, SAAL1, SAC3D1, SACK1A, SACK1B, SACK1D, SACK1G, SACK1H, SACS, SAE1, SAFB, SAFB2, SAGE1, SALL2, SALL4, SAMD1,
SAMD11, SAMD4A, SAMD4B, SAMHD1, SAP130, SAP30, SAP30BP, SAP30L, SAPCD2, SAR1A, SART1, SART3, SASH1, SASS6, SATB2, SAV1, SAXO6, SBF1, SBF2, SBNO1, SCAF1, SCAF11, SCAF4, SCAF8, SCAMP2,
SCAMP3, SCAMP4, SCAP, SCAPER, SCD, SCFD1, SCFD2, SCGB2A1, SCLY, SCML1, SCML2, SCNM1, SCRIB, SCUBE1, SCYL1, SCYL2, SCYL3, SDAD1, SDC1, SDCBP, SDCCAG8, SDE2, SEC13, SEC14L1, SEC16A,
SEC22A, SEC23A, SEC23IP, SEC24B, SEC24C, SEC31A, SEC61B, SEC62, SEC63, SEH1L, SEL1L3, SELENOS, SELPLG, SEMA4B, SEMA4D, SEMA6D, SENP1, SENP2, SENP3, SENP6, SENP7, SEPHS1, SEPTIN2, SEPTIN6, SEPTIN7,
SEPTIN8, SEPTIN9, SERBP1, SERINC1, SERPINB5, SERPINB6, SERPINB7, SET, SETBP1, SETD1A, SETD1B, SETD2, SETD3, SETD7, SETDB1, SETMAR, SETX, SF1, SF3A1, SF3A3, SF3B1, SF3B2, SF3B3, SFMBT1, SFN,
SFPQ, SFR1, SFSWAP, SFT2D2, SGK1, SGO1, SGO2, SGPL1, SGPP1, SGSM3, SGTA, SH2B1, SH2D2A, SH2D3A, SH2D4A, SH3BP1, SH3BP2, SH3BP4, SH3BP5, SH3BP5L, SH3D19, SH3GL1, SH3KBP1, SH3PXD2A, SH3PXD2B,
SH3RF1, SH3RF3, SHARPIN, SHB, SHC1, SHCBP1, SHCBP1L, SHKBP1, SHPRH, SHROOM1, SHROOM3, SHTN1, SIAH1, SIDT2, SIK2, SIK3, SIN3A, SIN3B, SIPA1, SIPA1L1, SIPA1L2, SIPA1L3, SIRAL1, SIRT1, SIRT2,
SIRT6, SIVA1, SKA2, SKA3, SKAP2, SKI, SKIC2, SKP1, SKP2, SLAIN2, SLBP, SLC12A2, SLC12A3, SLC12A4, SLC12A6, SLC12A7, SLC12A9, SLC16A1, SLC16A3, SLC16A6, SLC18B1, SLC19A1, SLC1A3, SLC1A4, SLC1A5,
SLC20A1, SLC20A2, SLC22A5, SLC23A2, SLC25A11, SLC25A16, SLC25A19, SLC25A46, SLC25A6, SLC26A2, SLC26A6, SLC27A2, SLC29A1, SLC29A2, SLC2A1, SLC2A13, SLC2A4, SLC2A6, SLC30A1, SLC30A5, SLC30A6, SLC31A2, SLC35A5, SLC35B1, SLC35B2,
SLC35E1, SLC35F2, SLC35F6, SLC35G2, SLC35H1, SLC38A1, SLC38A12, SLC38A2, SLC38A6, SLC38A7, SLC38A9, SLC39A10, SLC39A3, SLC39A6, SLC39A7, SLC3A2, SLC43A2, SLC43A3, SLC44A1, SLC44A2, SLC45A4, SLC46A1, SLC4A1AP, SLC4A2, SLC4A7,
SLC4A8, SLC5A3, SLC6A15, SLC6A8, SLC7A11, SLC7A2, SLC7A5, SLC7A6OS, SLC9A1, SLC9A8, SLCO4A1, SLF1, SLF2, SLIRP, SLK, SLMAP, SLTM, SLU7, SLX4, SMAD2, SMAD3, SMAD5, SMAP1, SMAP2, SMARCA1,
SMARCA2, SMARCA4, SMARCA5, SMARCAD1, SMARCAL1, SMARCC1, SMARCC2, SMARCD2, SMARCD3, SMARCE1, SMC1A, SMC3, SMC4, SMC5, SMCR8, SMG1, SMG5, SMG6, SMG7, SMG8, SMG9, SMIM1, SMN1, SMN2, SMNDC1,
SMPD4, SMTN, SMURF1, SMYD2, SNAP23, SNAPC1, SNAPC4, SNAPC5, SNAPIN, SNCG, SND1, SNIP1, SNRK, SNRNP200, SNRNP27, SNRNP70, SNRPA, SNRPA1, SNRPB, SNRPC, SNRPD2, SNRPF, SNTA1, SNTB1, SNTB2,
SNU13, SNUPN, SNW1, SNX1, SNX12, SNX15, SNX16, SNX17, SNX2, SNX25, SNX27, SNX29, SNX3, SNX30, SNX33, SNX4, SNX6, SNX8, SNX9, SOAT1, SOD1, SON, SORBS1, SORBS2, SORBS3,
SORL1, SORT1, SOS1, SOX11, SOX13, SOX5, SP1, SP100, SP110, SP140L, SP2, SP3, SPAG1, SPAG5, SPAG7, SPAG9, SPART, SPAST, SPATA2, SPATS2, SPATS2L, SPC25, SPCS1, SPCS2, SPDL1,
SPECC1, SPECC1L, SPEN, SPG11, SPG21, SPHK1, SPHK2, SPICE1, SPIN1, SPIN2A, SPINT1, SPIRE1, SPIRE2, SPNS1, SPPL2A, SPPL3, SPRTN, SPRY4, SPTAN1, SPTBN1, SPTBN2, SPTY2D1, SQSTM1, SRA1, SRBD1,
SRC, SRCAP, SREBF1, SREBF2, SREK1, SREK1IP1, SRF, SRFBP1, SRGAP1, SRGAP2, SRGAP3, SRP14, SRP68, SRP72, SRPK1, SRPK2, SRPRA, SRPRB, SRRM1, SRRM2, SRRT, SRSF1, SRSF10, SRSF11, SRSF2,
SRSF3, SRSF4, SRSF5, SRSF6, SRSF7, SRSF9, SSB, SSBP3, SSBP4, SSH1, SSH2, SSH3, SSR1, SSR3, SSRP1, SSX2IP, ST13, ST7, STAG1, STAG2, STAM, STAMBP, STAMBPL1, STARD10, STARD3NL,
STARD7, STAT1, STAT3, STAT5A, STAT5B, STAU1, STAU2, STBD1, STEAP2, STEAP3, STIL, STIM1, STIM2, STIP1, STK10, STK11IP, STK17A, STK24, STK26, STK3, STK32C, STK33, STK38, STK38L, STK39,
STK4, STMN1, STOM, STOML2, STON2, STRAP, STRIP1, STRIP2, STRN, STRN3, STRN4, STT3B, STUB1, STX10, STX12, STX4, STX5, STX6, STX7, STXBP1, STXBP4, STXBP5, STYX, SUB1, SUCO,
SUDS3, SUFU, SUGP1, SUGP2, SUGT1, SUMO1, SUMO2, SUN1, SUN2, SUPT16H, SUPT20H, SUPT3H, SUPT5H, SUPT6H, SUPT7L, SUPV3L1, SURF2, SURF6, SUV39H1, SUV39H2, SUZ12, SVIL, SYAP1, SYBU, SYDE1,
SYDE2, SYMPK, SYNC, SYNCRIP, SYNE1, SYNE2, SYNE3, SYNGR2, SYNJ1, SYNJ2, SYNM, SYNPO, SYNRG, SYTL4, SYVN1, TAB1, TAB2, TAB3, TACC1, TACC2, TACC3, TADA3, TAF1, TAF11, TAF12,
TAF15, TAF1C, TAF1D, TAF2, TAF3, TAF4, TAF4B, TAF5, TAF6, TAF7, TAF8, TAF9, TAF9B, TAGLN2, TALDO1, TANC1, TANC2, TANGO6, TANK, TAOK1, TAOK2, TAOK3, TAPT1, TARBP1, TARBP2,
TARDBP, TARS1, TASOR, TASOR2, TAX1BP1, TAX1BP3, TBC1D10A, TBC1D10B, TBC1D12, TBC1D14, TBC1D15, TBC1D17, TBC1D2, TBC1D22A, TBC1D22B, TBC1D23, TBC1D25, TBC1D2B, TBC1D4, TBC1D5, TBC1D8, TBC1D9B, TBCC, TBCE, TBK1,
TBL1XR1, TBL3, TBX2, TBX3, TBXA2R, TC2N, TCEA1, TCEA3, TCEAL1, TCEAL3, TCEAL4, TCERG1, TCF12, TCF20, TCF25, TCF3, TCOF1, TCP1, TCP11L1, TDP1, TDRD3, TEAD1, TEAD3, TECPR1, TECPR2,
TEF, TELO2, TENM1, TENT2, TENT4B, TEPSIN, TERF1, TERF2, TERF2IP, TESK2, TET2, TEX10, TEX2, TEX264, TFAM, TFAP2A, TFAP2C, TFAP4, TFDP1, TFDP2, TFE3, TFEB, TFG, TFIP11, TFPT,
TFRC, TGFB1I1, TGFBR2, TGFBRAP1, TGOLN2, TGS1, THAP3, THAP7, THOC1, THOC2, THOC5, THOC6, THRAP3, THUMPD1, TIAL1, TICAM1, TICRR, TIGD1, TIMELESS, TIMM21, TIMM44, TIMM8A, TINF2, TIPIN, TJAP1,
TJP1, TJP2, TJP3, TK1, TKT, TLE2, TLE3, TLE4, TLE5, TLK1, TLK2, TLN1, TLN2, TMCC1, TMCO1, TMEM102, TMEM106B, TMEM11, TMEM115, TMEM126B, TMEM127, TMEM131, TMEM131L, TMEM139, TMEM175,
TMEM179B, TMEM181, TMEM184B, TMEM184C, TMEM185B, TMEM192, TMEM201, TMEM209, TMEM230, TMEM238, TMEM245, TMEM38B, TMEM41B, TMEM45B, TMEM51, TMEM63B, TMEM87A, TMEM87B, TMEM9, TMEM94, TMF1, TMOD3, TMPO, TMSB10, TMSB4X,
TMTC3, TMUB1, TMX1, TMX2, TMX4, TNFAIP1, TNFAIP3, TNFRSF10A, TNFRSF11A, TNIK, TNIP1, TNIP2, TNK1, TNK2, TNRC18, TNRC6A, TNRC6B, TNRC6C, TNS1, TNS2, TNS3, TNS4, TOB1, TOB2, TOE1,
TOM1, TOM1L1, TOM1L2, TOMM20, TOMM22, TOMM34, TOMM70, TONSL, TOP1, TOP2A, TOP2B, TOP3A, TOPBP1, TOPORS, TOR1AIP1, TOR1AIP2, TOR4A, TOX4, TP53BP1, TP53BP2, TP53I11, TP53INP2, TP53RK, TPD52, TPD52L1,
TPD52L2, TPGS1, TPI1, TPM1, TPM3, TPM4, TPMT, TPPP, TPR, TPRG1L, TPRN, TPT1, TPX2, TRA2A, TRA2B, TRAF2, TRAF4, TRAF7, TRAFD1, TRAK1, TRAM1, TRAP1, TRAPPC10, TRAPPC12, TRAPPC2,
TRAPPC2B, TRAPPC6B, TRAPPC8, TRAPPC9, TRERF1, TREX1, TRIM21, TRIM24, TRIM25, TRIM27, TRIM28, TRIM29, TRIM3, TRIM32, TRIM33, TRIM37, TRIM41, TRIM44, TRIM47, TRIM5, TRIM56, TRIO, TRIOBP, TRIP10, TRIP11,
TRIP12, TRIP13, TRIP4, TRIP6, TRIT1, TRMT1, TRMT112, TRMT13, TRMT1L, TRMT2A, TRMT44, TRMT6, TRMU, TRNT1, TROAP, TRPM7, TRPS1, TRPT1, TRPV5, TRPV6, TRRAP, TRUB1, TSC1, TSC2, TSC22D2,
TSC22D3, TSC22D4, TSEN54, TSG101, TSGA10, TSLIG2, TSPYL1, TSPYL2, TSPYL5, TSR3, TTC1, TTC14, TTC28, TTC38, TTC7A, TTC7B, TTC8, TTC9, TTF1, TTF2, TTI1, TTK, TTLL12, TTYH2, TTYH3,
TUBA1C, TUBA4A, TUBB4B, TUBGCP2, TUBGCP3, TUFM, TUT4, TUT7, TWF1, TWF2, TXLNA, TXLNG, TXNDC9, TXNIP, TXNL1, TXNL4A, TXNL4B, TXNRD2, TXNRD3, TYK2, TYRO3, U2AF1, U2AF2, U2SURP, UBA1,
UBA2, UBA5, UBAP1, UBAP2, UBAP2L, UBASH3B, UBE2C, UBE2E1, UBE2E2, UBE2I, UBE2J1, UBE2M, UBE2O, UBE2R2, UBE2S, UBE2T, UBE3B, UBE3D, UBE4B, UBL4A, UBN1, UBN2, UBQLN1, UBQLN4, UBR1,
UBR2, UBR4, UBR5, UBTF, UBXN1, UBXN2B, UBXN4, UBXN6, UBXN7, UCHL3, UCK1, UCK2, UCKL1, UFD1, UFL1, UGDH, UGP2, UHRF2, UIMC1, ULK1, ULK3, ULK4, UMPS, UNC13B, UNC13D,
UNC45A, UNC50, UNC93B1, UNG, UNK, UPF1, UPF2, UPF3A, UPF3B, UQCRH, URB1, URGCP, URI1, USF3, USO1, USP1, USP10, USP11, USP13, USP14, USP15, USP16, USP19, USP20, USP24,
USP28, USP32, USP33, USP34, USP35, USP36, USP37, USP39, USP42, USP43, USP47, USP48, USP5, USP54, USP6, USP6NL, USP7, USP8, USP9X, USPL1, UTP11, UTP14A, UTP15, UTP18, UTP20,
UTP23, UTP25, UTP3, UTP4, UTP6, UTRN, UVRAG, UVSSA, VAC14, VAMP3, VAMP4, VAMP7, VAMP8, VANGL1, VAPA, VAPB, VASN, VASP, VAT1, VAV2, VCL, VCP, VCPIP1, VCPKMT, VDAC1,
VDAC2, VDAC3, VEZF1, VGLL4, VIM, VIPAS39, VIRMA, VPS13A, VPS13B, VPS13D, VPS18, VPS26A, VPS26B, VPS35, VPS37A, VPS4B, VPS50, VPS51, VPS53, VPS54, VPS72, VPS8, VRK1, VRK2, VRK3,
VSIR, VTI1B, VWA5B1, WAC, WAPL, WARS1, WASF1, WASH6P, WASHC2A, WASHC2C, WASHC4, WASHC5, WASL, WBP11, WBP4, WDCP, WDFY1, WDFY3, WDHD1, WDR11, WDR12, WDR13, WDR20, WDR24, WDR26,
WDR3, WDR33, WDR4, WDR43, WDR44, WDR46, WDR47, WDR55, WDR59, WDR62, WDR7, WDR70, WDR74, WDR75, WDR77, WDSUB1, WDTC1, WEE1, WFS1, WHAMM, WIPF1, WIPF2, WIPI2, WIZ, WNK1,
WNK2, WNT10B, WRAP53, WRN, WRNIP1, WTAP, WWC1, WWC2, WWC3, WWP2, WWTR1, XAB2, XIAP, XPC, XPO1, XPO4, XPO5, XPO6, XPO7, XPOT, XPR1, XRCC1, XRCC2, XRCC3, XRCC4,
XRCC5, XRCC6, XRN1, XRN2, YAF2, YAP1, YARS1, YBX1, YBX3, YEATS2, YES1, YIF1A, YIF1B, YJU2B, YKT6, YLPM1, YRDC, YTHDC1, YTHDC2, YTHDF1, YTHDF2, YWHAE, YWHAG, YWHAQ, YWHAZ,
YY1, YY1AP1, YY2, ZBED3, ZBED4, ZBTB1, ZBTB10, ZBTB11, ZBTB14, ZBTB17, ZBTB20, ZBTB21, ZBTB3, ZBTB34, ZBTB38, ZBTB4, ZBTB40, ZBTB41, ZBTB44, ZBTB46, ZBTB5, ZBTB6, ZBTB7A, ZBTB7B, ZBTB8A,
ZBTB9, ZC2HC1A, ZC3H11A, ZC3H12A, ZC3H12C, ZC3H13, ZC3H14, ZC3H15, ZC3H18, ZC3H3, ZC3H4, ZC3H7A, ZC3H7B, ZC3H8, ZC3HAV1, ZC3HC1, ZCCHC17, ZCCHC24, ZCCHC7, ZCCHC8, ZCRB1, ZDBF2, ZDHHC14, ZDHHC20, ZDHHC5,
ZDHHC8, ZEB1, ZFAND5, ZFAND6, ZFC3H1, ZFHX3, ZFHX4, ZFP36, ZFP36L1, ZFP36L2, ZFP64, ZFP91, ZFPM1, ZFR, ZFYVE16, ZFYVE19, ZFYVE26, ZFYVE9, ZGRF1, ZHX1, ZHX2, ZHX3, ZIC5, ZKSCAN1, ZKSCAN2,
ZKSCAN5, ZKSCAN8, ZMPSTE24, ZMYM2, ZMYM3, ZMYM4, ZMYND11, ZMYND8, ZNF106, ZNF136, ZNF142, ZNF148, ZNF185, ZNF202, ZNF217, ZNF219, ZNF239, ZNF24, ZNF263, ZNF264, ZNF275, ZNF276, ZNF280B, ZNF280C, ZNF280D,
ZNF281, ZNF3, ZNF318, ZNF319, ZNF326, ZNF335, ZNF34, ZNF358, ZNF367, ZNF384, ZNF385A, ZNF395, ZNF407, ZNF408, ZNF428, ZNF444, ZNF446, ZNF460, ZNF473, ZNF496, ZNF507, ZNF512B, ZNF532, ZNF574, ZNF579,
ZNF580, ZNF589, ZNF592, ZNF593, ZNF598, ZNF609, ZNF618, ZNF622, ZNF628, ZNF629, ZNF638, ZNF639, ZNF641, ZNF644, ZNF646, ZNF652, ZNF655, ZNF668, ZNF687, ZNF691, ZNF692, ZNF7, ZNF703, ZNF704, ZNF740,
ZNF768, ZNF787, ZNF800, ZNF830, ZNF84, ZNF846, ZNHIT2, ZNHIT3, ZNHIT6, ZNRF1, ZNRF2, ZRANB2, ZRANB3, ZRSR2, ZSCAN29, ZSWIM8, ZW10, ZWILCH, ZXDC, ZYX, ZZEF1, ZZZ3

Set: Cervical_carcinoma_cell
